Organism: Gallus gallus
Source: Gene Ontology annotations
Aspect: biological process
Evidence codes: IEA electronic annotation

Genes annotated directly: involved in, IEA (7):
C1QBP C6orf106 ITCH PCBP2 PPM1B RNF26 TRAF3IP1

Further genes annotated to more specific terms (2):
- TARBP2 (TARBP2, RISC loading complex RNA binding subunit)
- MUL1 (mitochondrial E3 ubiquitin protein ligase 1)

GO term: negative regulation of defense response to virus
Any process that stops, prevents or reduces the rate or extent of antiviral mechanisms, thereby facilitating viral replication.
Identifier: GO:0050687
Synonyms: down regulation of antiviral response; down-regulation of antiviral response; downregulation of antiviral response; negative regulation of antiviral response
Parent terms: is a negative regulation of response to biotic stimulus; is a negative regulation of defense response; is a negative regulation of response to external stimulus; is a regulation of defense response to virus
Regulates: negatively regulates defense response to virus
Child terms with annotated genes: negative regulation of defense response to virus by host (2)
